adult medulla neuropil associated glial cell
Drosophila melanogaster, FlyBase phenotype annotations (phenotypic class, or the anatomical structure affected)

Glial cell located in the medulla neuropil. There are at least three subtypes of reticular glia and at least two subtypes of ensheathing glia (Kremer et al., 2017).

Identifier: FBbt:00005738
Parent terms: is a adult optic lobe glial cell; part of medulla

Genes whose perturbation gives this phenotype (2):
- Smox (Smad on X): Smox<MB388> PMID:18171686
- not (non-stop): not<unspecified> PMID:11182084
